Organism: Homo sapiens
Source: ChEA3 tissue library, adipose
Content: genes co-expressed with the factor in samples of this tissue

Co-expressed genes (300):
ALOX12B, KRT15, CYP2A7, KRT17P2, CNFN, KRT17P1, LCE1B, LCE1E, KRT74, LCE1C, LCE4A, KRT76, LCE5A, KRT8P11, LCE2B, LCE2D, LCE1A, LORICRIN, RP1-43O17.1, LCE1D, RP1-52J10.9, KLK13, ACTG1P12, MYH4, KRT13,
SERPINB12, ALOXE3, LCE1F, KRT75, LIPK, KRT6B, CTD-2643K12.1, RP11-120B7.1, RP11-342M1.6, KRT8P40, KRT32, MYH8, KRT4, KRT73, MYL3, KRT8P13, HNRNPA1P51, ABCA12, MYH13, RP11-12M9.3, CSRP3, KRT17P3, APOBEC2, AC006026.9, SULT1D1P,
RP11-697E2.7, SERPINB5, RP11-397E7.2, MYH6, GJA6P, TNNC2, PPIAP31, AC087499.5, ATP2A1, SFN, DHRS7C, AC010894.4, RP11-142L4.2, XKRX, NPM1P50, ITGB1BP2, RP11-220H4.6, RP11-96J19.1, KRT78, KRT19, GSTA5, VSIG8, KRT2, MYH1, KRT27,
IMPDH1P4, CAPNS2, SOX1, SOX21, PSAT1P2, AC005077.7, RP11-959F10.5, RP11-37J13.1, RP11-352B15.5, RP11-555H23.1, PPP1R3A, CRYBG2, DSC1, RP11-716A19.3, DNAJC8P1, RP11-190A12.7, ACTA1, MYH7, RP11-744H18.1, RP11-747H12.4, TNNI2, HMGB3P27, CHCHD3P3, TNNI3, MYL7,
SOX14, BARX2, CERS3, RP11-561N12.1, RP11-361M4.1, DPP3P1, CASQ1, VDAC1P3, POF1B, RP11-12M9.4, FARSBP1, CHCHD3P1, EFL1P1, FDPSP1, AP000593.5, CKM, CH17-125A10.1, RP11-758G22.1, BPIFC, WIF1, RP11-215G15.4, CKAP2P1, RPS7P11, ARL4AP1, RP4-654C18.1,
GAPDHP44, RCC2P4, CACYBPP2, MYH2, RP11-467N20.7, KRT89P, FNDC9, ACTN3, RP1-144F13.4, RP3-352A20.1, SOX2, HSPE1P6, RP11-109P14.2, ZEB2P1, DSG1, FABP3P2, HMGB3P13, RPL31P35, AMPD1, IGFBP1, DPP3P2, PPIAP11, PPP1R12BP1, CTB-23I7.2, SDR9C7,
BUB1B-PAK6, RP6-99M1.1, CTD-2544L4.1, CYCSP1, RP11-411B10.5, NECTIN4, NPM1P37, AP000619.6, RPS4XP20, LMOD2, GAPDHP65, GAS2L1P2, SDHDP2, ALDOAP1, RP11-293D9.2, RP13-313G19.2, RAD17P1, RP11-267D19.2, KCNMB2, VDAC1P2, NDUFB9P2, GAPDHP63, RP11-516A11.1, PRR13P4, RPL15P1,
RP11-92K2.2, RP5-1053E7.3, KRT8P20, COX11P1, KRT16, OTOP3, CYCSP38, ZFYVE9P2, ALDOAP2, RP1-101G11.2, RPL23AP48, THUMPD3P1, RP11-672L10.5, RP1-261D10.1, IGBP1P3, RP11-12P19.2, GOT2P3, TGM3, BMI1P1, PES1P2, COPS5P1, RP11-524L6.2, NMD3P1, RP3-507I15.1, RAB1C,
DNAJB1P1, UBE2D3P2, GAPDHP51, CTB-52I2.4, CTAGE12P, CTD-2561J22.1, MTCO1P24, RP3-426I6.2, API5P1, TNRC18P2, EEF1A1P24, RP11-30K9.7, KRT18P33, PVALB, RP11-44N17.1, GAPDHP37, PRMT1P1, DNAJC19P9, GMFBP1, COX6CP16, DYNLRB2, VDAC1P11, RP11-322A17.1, C1DP2, SERPINB11,
AC105402.3, EEF1A1P12, FOXN3P1, AC092569.2, MYOZ1, ZFAND6P1, NUTF2P7, RP11-35N6.6, IPPKP1, UBE2NL, GAPDHP41, CTD-2302E22.5, PA2G4P1, CCDC42, NAP1L1P2, ABCD1P5, TLK1P1, RP11-344H11.5, RP11-434I12.5, RP4-570O12.2, KRT5, PKMP1, CTXN3, NPM1P49, ANP32BP3,
VDAC1P5, MYBPHL, EFNA3, PAICSP2, TUBBP8, SPAG6, OR7E162P, RP11-42D20.1, ACTG1P10, CTA-714B7.4, GAPDHP29, COL17A1, ASB10, RP11-438O11.1, OTOP2, RP11-388B24.4, HMGA1P6, CTD-2538A21.1, PCNPP3, FAF2P1, AC005014.5, AP000620.1, CTC-260E6.2, SMARCE1P1, AFG3L2P1,
IDE, RP13-93L13.2, IPO7P2, RP11-109P14.8, AC092573.2, EEF1A1P16, AC104651.2, HNRNPA1P74, AC016772.4, HSPD1P2, RP4-595K12.2, AC104131.1, RPS4XP7, CTAGE10P, ARHGAP42P1, RASGEF1C, RPL7AP38, IMMTP1, AC090945.1, AC007969.5, RP3-514P16.1, PCGF7P, RP11-325O24.2, PMPCAP1, RPL4P2

Transcription factor: GRHL3 (grainyhead like transcription factor 3)
